Organism: Homo sapiens
Source: Harmonizome dataset CTD Gene-Chemical Interactions
Set type: chemical
Association: gene-chemical associations by manual literature curation
Measurement: association by literature curation

Genes (13):
- ADAM17 (ADAM metallopeptidase domain 17)
- APP (amyloid beta precursor protein)
- CASP3 (caspase 3)
- CCL3 (C-C motif chemokine ligand 3)
- CCL4 (C-C motif chemokine ligand 4)
- CXCL8 (C-X-C motif chemokine ligand 8)
- CYP46A1 (cytochrome P450 family 46 subfamily A member 1)
- CYP7A1 (cytochrome P450 family 7 subfamily A member 1)
- HMGCR (3-hydroxy-3-methylglutaryl-CoA reductase)
- HSD17B10 (hydroxysteroid 17-beta dehydrogenase 10)
- LPL (lipoprotein lipase)
- MAPK1 (mitogen-activated protein kinase 1)
- MAPK3 (mitogen-activated protein kinase 3)

Gene list: cholest-5-en-3 beta,7 alpha-diol
Link: http://ctdbase.org/detail.go?type=chem&acc=C011724
